# regulation of T cell migration

Organism: Homo sapiens
Source: miEAA, miRPathDB GO Biological process mature

microRNAs (5):
hsa-miR-146a-5p, hsa-miR-3065-5p, hsa-miR-31-3p, hsa-miR-1260b, hsa-miR-126-3p
